Organism: Mus musculus
Source: PathWhiz, Enrichment Map gene sets
Note: members projected from human orthologs

Genes (21):
- Idi1 (isopentenyl-diphosphate delta isomerase)
- Pmvk (phosphomevalonate kinase)
- Ebp (EBP cholestenol delta-isomerase)
- Nsdhl (NAD(P) dependent steroid dehydrogenase-like)
- Sqle (squalene epoxidase)
- Mvd (mevalonate (diphospho) decarboxylase)
- Hmgcr (3-hydroxy-3-methylglutaryl-Coenzyme A reductase)
- Fdps (farnesyl diphosphate synthetase)
- Msmo1 (methylsterol monoxygenase 1)
- Acat2 (acetyl-Coenzyme A acetyltransferase 2)
- Sc5d (sterol-C5-desaturase)
- Tm7sf2 (transmembrane 7 superfamily member 2)
- Hsd17b7 (hydroxysteroid (17-beta) dehydrogenase 7)
- Dhcr24 (24-dehydrocholesterol reductase)
- Cyp51 (cytochrome P450, family 51)
- Soat1 (sterol O-acyltransferase 1)
- Mvk (mevalonate kinase)
- Ggps1 (geranylgeranyl diphosphate synthase 1)
- Fdft1 (farnesyl diphosphate farnesyl transferase 1)
- Lss (lanosterol synthase)
- Lipa (lipase A, lysosomal acid type)

Pathway: CHILD Syndrome
Identifier: PW000096
